negative regulation of cellular metabolic process
Mus musculus, miEAA, miRPathDB GO Biological process mature

microRNAs (11):
- mmu-miR-713
- mmu-miR-135b-5p
- mmu-miR-369-5p
- mmu-miR-532-5p
- mmu-miR-501-5p
- mmu-miR-1a-3p
- mmu-miR-3080-3p
- mmu-miR-135a-5p
- mmu-miR-206-3p
- mmu-miR-133b-3p
- mmu-miR-511-5p
